Benign Infantile Myoclonic Epilepsy
Homo sapiens, Harmonizome dataset DisGeNET Gene-Disease Associations

Link: https://www.disgenet.org/browser/0/1/0/C0751120
Set type: disease
Association: gene-disease associations curated from genetic association studies
Measurement: genetic association by data aggregation from genome-wide association and other genetic association studies

Genes (8):
PMP22, POMC, RAPGEF2, SAMD12, SCN1A, SCN9A, STXBP1, TNRC6A
